Organism: Homo sapiens
Source: Rat Genome Database disease ontology annotations
Evidence codes: EXP inferred from experiment; IAGP association of genotype and phenotype

Genes annotated directly (2):
- COL2A1 (collagen type II alpha 1 chain): IAGP from ClinVar PMID:25741868
- COL11A2 (collagen type XI alpha 2 chain): EXP from CTD; IAGP from ClinVar; IAGP from OMIM; 9 more

Disease: otospondylomegaepiphyseal dysplasia, autosomal dominant
An osteochondrodysplasia that is characterized by by autosomal dominant inheritance of mutations in the COL11A2 gene.
Identifier: DOID:0080677
Synonyms: heterozygous OSMED; heterozygous otospondylomegaepiphyseal dysplasia; OSMEDA; Pierre Robin syndrome with fetal chondrodysplasia; Stickler syndrome nonocular type; Stickler syndrome, type 3
Parent terms: is a autosomal dominant disease; is a Stickler syndrome; is a Weissenbacher-Zweymuller syndrome
